regulation of collateral sprouting
Homo sapiens, Harmonizome dataset GO Biological Process Annotations 2015

Any process that modulates the frequency, rate or extent of collateral sprouting. (Gene Ontology, GO_0048670)

Link: http://amigo.geneontology.org/amigo/term/GO:0048670
Set type: biological process

Genes (13):
DCC, FGF13, IST1, LPAR3, OMG, RND2, SEMA4D, SPART, SPP1, ULK1, ULK2, WNT3, WNT3A
